Gene set: Liver failure acute infantile
Species: Homo sapiens
Database: Enrichr library Rare Diseases AutoRIF Gene Lists
Set type: genes associated with a disease
Resource: https://amp.pharm.mssm.edu/geneshot/

Genes (23):
- ACR (acrosin)
- AGT (angiotensinogen)
- ALDOB (aldolase, fructose-bisphosphate B)
- ASS1 (argininosuccinate synthase 1)
- CBLB (Cbl proto-oncogene B)
- DGUOK (deoxyguanosine kinase)
- DLD (dihydrolipoamide dehydrogenase)
- IDE (insulin degrading enzyme)
- LARS1 (leucyl-tRNA synthetase 1)
- MCEE (methylmalonyl-CoA epimerase)
- MMAA (metabolism of cobalamin associated A)
- MMAB (metabolism of cobalamin associated B)
- MMADHC (metabolism of cobalamin associated D)
- MMUT (methylmalonyl-CoA mutase)
- MPV17 (mitochondrial inner membrane protein MPV17)
- NBAS (NBAS subunit of NRZ tethering complex)
- POLG (DNA polymerase gamma, catalytic subunit)
- SCYL1 (SCY1 like pseudokinase 1)
- SLC22A5 (solute carrier family 22 member 5)
- TALDO1 (transaldolase 1)
- TRMU (tRNA mitochondrial 2-thiouridylase)
- TSFM (Ts translation elongation factor, mitochondrial)
- WARS2 (tryptophanyl tRNA synthetase 2, mitochondrial)
